Compounds and their targets, Probes & Drugs
Organism: Homo sapiens
Each line gives the genes, then the name.

POLB (biochemical pActivity 6.9); RORC (biochemical pActivity 5.25) -> WAY-307267
POLB (biochemical pActivity 6.95); RORC (biochemical pActivity 4.7) -> PD226132
POLB (biochemical pActivity 7.0) -> PD229473
POLB (biochemical pActivity 7.0) -> PD230872
POLB (biochemical pActivity 7.0); AMPC (biochemical pActivity 4.4) -> PD233642
POLB (biochemical pActivity 7.0); NS1 (biochemical pActivity 5.3) -> PD226071
POLB (biochemical pActivity 7.0); SMN1 (biochemical pActivity 8.05) -> PD227599
POLB (biochemical pActivity 7.45) -> PD227515
POLB (inhibitor) -> FF-10502
POLC (biochemical pActivity 4.85); TOPB (biochemical pActivity 4.6) -> PD182734
POLC (biochemical pActivity 7.11) -> PD096080
POLG (binding agent) -> PZL-A
POLG (biochemical pActivity 5.22) -> ACYCLOVIR TRIPHOSPHATE
POLG (biochemical pActivity 6.1); POL (biochemical pActivity 5.38) -> dGTP
POLH (biochemical pActivity 4.8) -> PNR-3-80
POLH (biochemical pActivity 5.1) -> PNR-7-02
POLI (biochemical pActivity 4.7) -> PENICILLIOL A
POLL (biochemical pActivity 4.54); POLB (biochemical pActivity 4.72; cellular pActivity 4.51) -> PD192649
POLQ (biochemical pActivity 8.7) -> PD243121
POLQ (inhibitor; biochemical pActivity 8.1) -> ART558
POLQ (inhibitor; biochemical pActivity 8.12) -> ART812
POLQ (inhibitor; biochemical pActivity 8.24; cellular pActivity 8.24) -> RP-6685
POLQ (inhibitor; biochemical pActivity 8.39; cellular pActivity 6.0) -> RTx-161
POLQ (inhibitor; biochemical pActivity 8.64) -> SY-589
POLQ (inhibitor; biochemical pActivity 9.15) -> RP-2119
POLR1A (biochemical pActivity 6.48; cellular pActivity 7.3); ECE1 (cellular pActivity 5.48); MUS81 (cellular pActivity 5.48) -> BMH-21
POLR1A (inhibitor; drug target); RPOC (modulator); RPOB (modulator) -> TAS-106
POLRMT (inhibitor; biochemical pActivity 6.13; cellular pActivity 7.0) -> IMT1B
PON1 (biochemical pActivity 4.58) -> PACLITAXEL
PONA (inhibitor; covalent); FTSI (inhibitor; covalent) -> PD193767
PONA (inhibitor; covalent); PBPX (inhibitor; covalent) -> PD063286
PORCN (biochemical pActivity 10.1) -> IWP-O1
PORCN (cellular pActivity 9.3) -> IWP-L6
PORCN (cellular pActivity 9.3); SMO (cellular pActivity 7.15) -> PORCN-IN-1
PORCN (inhibitor; biochemical pActivity 10.13; cellular pActivity 10.13) -> Wnt-C59
PORCN (inhibitor; biochemical pActivity 8.1; cellular pActivity 7.92) -> GNF1331
PORCN (inhibitor; biochemical pActivity 8.54; cellular pActivity 8.54) -> ETC-159
PORCN (inhibitor; biochemical pActivity 9.1; cellular pActivity 9.1); WNT3A (biochemical pActivity 10.0; cellular pActivity 10.0) -> GNF-6231
POS-1 (biochemical pActivity 4.08) -> WAY-323490
POS-1 (biochemical pActivity 4.16); ALDH1A1 (biochemical pActivity 5.35) -> PD217113
